Disease: mitochondrial complex IV deficiency nuclear type 2
Species: Saccharomyces cerevisiae S288C
Database: Alliance of Genome Resources disease annotations
Description: A COX deficiency, infantile mitochondrial myopathy that has material basis in compound heterozygous mutation in the SCO2 gene on chromosome 22q13.
Identifier: DOID:0080357
Synonyms: CEMCOX1; fatal infantile cardioencephalomyopathy due to cytochrome c oxidase deficiency 1; fatal infantile cytochrome c oxidase deficiency with cardioencephalomyopathy; MC4DN2
Parent terms: is a COX deficiency, infantile mitochondrial myopathy; is a autosomal recessive disease
Evidence codes: IEA electronic annotation

Associated genes (1):
- SCO1 (Cu-binding protein SCO1): implicated via orthology, IEA based on SCO2 (Hsa)
